# CENPB (centromere protein B)

Organism: Homo sapiens
Source: ChEA3 tissue library, breast
Content: genes co-expressed with the factor in samples of this tissue

Co-expressed genes (300):
THEM6, MAZ, SLC25A1, AKT1, GNB2, TMEM250, PWWP2B, MPG, PTPA, CHMP1A, IRF2BP1, ZNF768, AAMP, DNPEP, ZNF787, SPATA2L, DDX49, ZDHHC12, MRPS34, DYNC2I2, PFKL, PPP4C, ADISSP, ZNF48, FLYWCH2,
MCRS1, SLC25A10, SAMD1, NELFB, FBXL19, ISOC2, PPP1R26, PGAP6, UNC45A, RPUSD1, ZNHIT2, NUDT16L1, STUB1, TARBP2, COPE, FNDC10, FAM234A, SAPCD2, TBX2, STK11, FBXW5, CTU2, PUF60, SSNA1, TMEM121,
TRMT61A, AP1S1, GFER, VPS51, ZBTB42, G6PD, NHP2, TMEM205, METRN, NACC1, ECHS1, SDHAF1, SMARCD2, ADRA2C, MACROD1, PIAS4, GIPC1, C8orf82, DDX54, U2AF2, SLX9, RXRA, PRMT6, FBP1, ZNF687,
DBNDD1, PRPF6, CHLSN, TAF6L, SPR, CNNM3, UCK1, TMEM129, UFSP1, NUDT18, CTBP1, PACS2, KRT18, SLC52A2, ACTR1B, MEX3D, TBC1D10B, APH1A, EPHB4, MRPL28, BOLA1, EEF2, ZNF512B, PPP1R37, ZNF837,
RPL18, CXXC5, LRP3, SLC4A2, CCDC85C, FAM89B, RCC1L, MRPL41, GMEB2, KRT8, ANTKMT, ENDOG, MPND, PPP2R1A, CYB561, PRR7, STARD10, PRRT3, BRF1, DPP3, FKBP8, PPP1CA, NAT14, SPRYD3, KIF22,
TUFM, RNF223, ZNF524, ZNF629, POP7, YDJC, DDX41, TBC1D9B, ADRM1, IPO4, TSPAN15, DGCR6L, OXLD1, HACL2, ZBTB45, ZNF282, RNF31, CLDN3, RNF40, PSKH1, INTS5, TAF6, SEMA4C, RABL6, ARF5,
MAP3K11, PHPT1, ASCL2, EEF1D, CH507-9B2.3, AKR7A2, MRPS26, PTGES2, TSR3, CTDSP1, ZMYND19, CYC1, LRRC24, PIK3R2, RPS2, ZFPL1, AMDHD2, DCTPP1, TST, ABHD16B, CORO1B, TBL3, GPAA1, EDC4, NR2F6,
MZT2B, XRCC3, AP1M2, MYG1, JOSD2, ZC3H4, CLDN4, TRIM28, CARM1, SLC33A2, GPR27, KEAP1, STRN4, ZER1, LSM14B, LAGE3, TLNRD1, RAB1B, PPM1G, MCM7, STRA13, ZNF865, H1-10, ZNF668, TRAPPC6A,
REXO4, POR, AP1B1, ZNF316, PAK4, GALK1, SIVA1, PRKCSH, NECTIN2, WDR24, PSMD6, NR1H2, PYCR3, ZBTB12, PI4KB, MYH14, TEDC1, ITPK1, BCAS3, H2AX, IL17D, CACNG4, ZNF646, WDR5, OGFR,
TCF3, ALDOA, CPTP, TRAP1, FAM120AOS, SSBP4, FIS1, TACO1, MRPS2, IDH2, ZNF628, GPS1, CYBA, ATP6V0E2, RAB11FIP3, PIEZO1, HPS6, IRAK1, ARL6IP4, SCAND1, SLC27A4, GTPBP6, ACTL10, EEFSEC, NT5C,
GET4, PAGR1, PCNX3, NTHL1, UBAC1, TIGD5, MEIS3P1, RAB40C, DDX23, RPS2P5, IMPDH1, SLC35C1, PACSIN3, PLPPR2, NDUFA13, NUDT8, RAB15, KRT19, FIZ1, FTSJ3, REPIN1, KIF26A, PGP, SRSF9, B3GAT3,
LRRC45, EEF1A2, AKT1S1, ZNF205, BOD1, NHERF2, POLD1, TRIM37, NDUFB7, SOX12, TSC22D4, CDT1, CRIP2, YIF1A, METRNL, SPINDOC, RPL13, MMP15, LY6E, CHPF, NELFCD, DNPH1, NME2, MTA1, MLST8
